ART5 (Homo sapiens): relations recorded in MSigDB transcription factor motif sets

ART5 has its expression controlled by FOXF2; HNF1A; MEF2A; TBP.